Organism: Homo sapiens
Source: ChEA3 tissue library, fibroblast
Content: genes co-expressed with the factor in samples of this tissue

Co-expressed genes (300):
ABCC8, OR6C2, OR5H1, ECM1P1, SPATA31D5P, ABC9-43961700F1.1, OR6P1, SLC66A2P1, RP11-795A2.2, TRBV7-8, OR2Z1, SLC6A5, KRTAP6-3, OR4E1, OR5BR1P, OR51S1, MTND4P31, RP11-54P19.1, ACTG1P22, OR51B8P, MTND1P5, PPP4R3C, CHST5, TLX1, RP11-87O11.1,
OR4P1P, AGGF1P7, DRD5P2, CICP11, PAX5, RNASEH2B, CTC-429C10.7, LHFPL7, OR10J5, RPGRIP1, MTND4P23, CENPIP1, CICP20, SOHLH1, TRIM53AP, MAP3K19, SNX33P1, APOA5, OR8G2P, RP11-535N6.2, CACNG2, UMOD, SLC9B1P2, AC073055.2, OR5B19P,
WNT3, CD47, USP17L7, AC009299.4, FAM90A12, NLGN3, SLC6A7, NWD2, C3P1, RP11-404F10.6, OR2Y1, ITIH6, RUNX3, AHDC1, MAGEB4, IFNA21, MARVELD2, NLRP13, PDGFA, NKX2-5, GRK1, PAK3, LPA, CT476828.20, TRBV21-1,
ERCC4, MTND1P31, SYT9, CES3, RESP18, GPR6, OR5AK2, AF146191.8, PDYN, NEUROD1, RP11-93O17.2, KLF2P4, OR2R1P, RAD54L2, SYT14, NKX2-4, CT476828.21, CT476828.5, FOXD4L5, GPR85, BARHL2, IGFL1P2, MUC2, OR1G1, SLC17A3,
TRAV36DV7, PRLHR, RPL12P45, RP11-314A15.3, CTC-344H19.6, LRIT1, AC079355.1, RPS2P25, MAGEA11, RP11-321E2.8, SRCIN1, PDX1, MS4A13, KRTAP9-12P, FGF8, C11orf42, EN2, DADB-110M10.7, XXBAC-BPG32J3.19, ISX, MC3R, LIPF, DUX4L26, CNTN2, ZNF100,
SUPT20HL2, RP11-377H23.1, CCDC187, TMIGD1, APOBEC1, VN1R36P, FAM47B, HMGCLL1, CDX2, CRISP1, RP11-59E19.3, OTP, OR5BL1P, OR5M8, SLC22A24, OR4K1, AC068279.3, OR4A4P, GLDCP1, RP11-542E6.3, RP11-90K18.1, RP11-566K19.8, RP11-43P5.1, MAGEB16, POU4F1,
RP11-96L14.8, PTCD2P2, PPP1R26P4, LOXHD1, CYP2C19, GRIN2B, HEY1, RP11-265D19.8, IGHV1OR15-9, TCP11X2, FABP5P14, SLC16A1P1, SLC6A2, RP11-463J7.1, RP13-359K18.1, RP11-643A5.1, ACTL9, NENFP3, RP11-382F24.1, REXO1L5P, RP11-774G5.1, CXCR2P1, RAC1P8, BMP6P1, RP11-81M19.1,
MTND5P34, RP11-758H6.1, MTCYBP8, OSBPL9P4, USP49, KCNJ1, RP11-107P7.2, RP11-500M10.1, RP11-60C6.3, WBP1LP1, AF003529.2, OR5AQ1P, RP11-550A9.1, TGM7, RP11-123G9.1, CROCCP1, GTF2IP3, OR4D11, VN1R96P, OR7E25P, FAM90A24, VN1R35P, RP11-323K10.1, IGHV3OR16-16, GOLGA8CP,
CTC-394G3.2, TUBBP11, DEFB106A, B4GALNT2P1, REXO1L12P, OR11H5P, OR4C11, VN1R66P, RP11-468N14.09, CDK2AP2P3, RP5-1025A1.2, ZNF299P, RP11-1109M24.15, RBMY1J, RAD51C, RP11-188P8.3, OR8A3P, MTCO2P6, YRDCP3, OR8C1P, RP11-728D14.6, SLC22A8, NKX6-3, RP1-164L12.1, SALL4P2,
OR5M1, OR5AP1P, TRAV14DV4, CLDN17, AL513523.1, AL513523.2, KRTAP19-1, SSR1P1, RP11-312A15.1, RP11-366N18.2, RP11-113I24.1, SPTA1, GALNTL6, KRT125P, TLR12P, GSX1, SCGB1D1, MTCO1P1, CTD-2355J17.2, ADH6, NIPA2P1, OR4A50P, ACTR3BP4, SSU72L2, OR5M9,
PUDPP3, DEFB132, RP11-813B8.1, ZNF971P, TRAV18, RP11-59D5__B.3, RALYL, OR1S2, PPM1N, E2F6P4, OR2L5, SSX6P, KIR3DS1, GXYLT1P4, MTND3P5, TRAV8-3, RP11-815J4.5, CASR, FAM90A2P, RP11-113D6.3, TRIM43CP, RP11-272P10.3, FAM187B, TRAV21, RP1-37N7.6,
DUX4L19, TRPC2, TTC7B, TRAV3, GRIN2A, OR6B3, AC098826.5, IGHV3OR16-12, SLC25A24P2, LACTBL1, LARP1BP3, OR10AG1, RP11-366M4.19, ZDHHC20P4, RPSAP34, CTSLP2, RBM11P1, EIF4A3P1, RP11-402P6.2, TRIM60P13, AC002069.6, IFNNP, TRIM49D2, OR7E140P, FAM90A27P

Transcription factor: HELT (helt bHLH transcription factor)
